Gene list: DDR1
Species: Homo sapiens
Database: Harmonizome dataset KEA Substrates of Kinases
Description: discoidin domain receptor tyrosine kinase 1. Receptor tyrosine kinases play a key role in the communication of cells with their microenvironment. These kinases are involved in the regulation of cell growth, differentiation and metabolism. The protein encoded by this gene belongs to a subfamily of tyrosine kinase receptors with homology to Dictyostelium discoideum protein discoidin I in their extracellular domain, and that are activated by various types of collagen. Expression of this protein is restricted to epithelial cells, particularly in the kidney, lung, gastrointestinal tract, and brain. In addition, it has been shown to be significantly overexpressed in several human tumors. Alternatively spliced transcript variants encoding different isoforms have been described for this gene. [provided by RefSeq, Feb 2011] (NCBI Entrez Gene Database, 780)
Link: http://www.ncbi.nlm.nih.gov/gene/780
Set type: kinase
Association: substrate-kinase associations from low-throughput or high-throughput phosphoproteomics data
Measurement: association by data aggregation

Genes (1):
- BEND5 (BEN domain containing 5)
